Relations of Homo sapiens CABLES2 in curated interaction databases, through Pathway Commons

CABLES2 interacts with ABL1 (BioGRID/HPRD) [PMID 11955625]; BRCA2 (BioGRID) [PMID 27433848]; CDK10 (BioGRID) [PMID 36736316]; CDK12 (BioGRID) [PMID 36736316]; CDK3 (BioGRID/HPRD) [PMID 11955625]; CDK5 (IntAct/BioGRID/HPRD) [PMID 11955625, 23455922, 23602568, 25852190, 32707033, 36736316]; CDK7 (BioGRID) [PMID 36736316]; CDK9 (BioGRID) [PMID 36736316]; DDX39A (BioGRID) [PMID 32393512]; DLK1 (IntAct/BioGRID) [PMID 26186194, 28514442, 33961781]; FIBP (IntAct/BioGRID) [PMID 26186194, 28514442, 33961781]; FTL (BioGRID) [PMID 33961781]; GCH1 (BioGRID) [PMID 33961781]; HNRNPL (BioGRID) [PMID 28611215]; PIPSL (BioGRID) [PMID 33961781]; TNFRSF1B (BioGRID) [PMID 33961781]; TP53 (BioGRID/HPRD) [PMID 14637168]; ZNRD2 (IntAct/BioGRID) [PMID 28514442, 33961781].